# increased b cell apoptosis

Organism: Mus musculus (genes given as human orthologs)
Source: Harmonizome dataset MPO Gene-Phenotype Associations
Set type: phenotype
Association: gene-phenotype associations from phenotyping studies of knockout mice
Measurement: association by various assays depending on phenotype

increase in the timing or the number of B cells undergoing programmed cell death (Mammalian Phenotype Ontology, MP_0008782)

Genes (22):
- FAIM (Fas apoptotic inhibitory molecule)
- ETS1 (ETS proto-oncogene 1, transcription factor)
- PLCG2 (phospholipase C gamma 2)
- TLR2 (toll like receptor 2)
- CXCL12 (C-X-C motif chemokine ligand 12)
- FNIP1 (folliculin interacting protein 1)
- SFN (stratifin)
- SMAD7 (SMAD family member 7)
- NFKBID (NFKB inhibitor delta)
- MYC (MYC proto-oncogene, bHLH transcription factor)
- PARP14 (poly(ADP-ribose) polymerase family member 14)
- PELI1 (pellino E3 ubiquitin protein ligase 1)
- BLNK (B cell linker)
- CD22 (CD22 molecule)
- BCL2 (BCL2 apoptosis regulator)
- TERC (telomerase RNA component)
- SPIB (Spi-B transcription factor)
- STAT6 (signal transducer and activator of transcription 6)
- SYK (spleen associated tyrosine kinase)
- SH3BP2 (SH3 domain binding protein 2)
- POU2AF1 (POU class 2 homeobox associating factor 1)
- PRKCD (protein kinase C delta)

Link: http://www.informatics.jax.org/searches/Phat.cgi?id=MP:0008782
